GO term: regulation of response to calcium ion
Species: Mus musculus
Database: Gene Ontology annotations
Description: Any process that modulates the frequency, rate or extent of response to calcium ion.
Identifier: GO:1905945
Synonyms: regulation of response to Ca2+ ion
Parent terms: is a regulation of response to stimulus
Regulates: regulates response to calcium ion
Aspect: biological process
Evidence codes: ISO sequence orthology

Genes annotated directly (1):
- App (amyloid beta precursor protein): involved in, ISO
